Organism: Homo sapiens
Source: Rat Genome Database disease ontology annotations
Evidence codes: IAGP association of genotype and phenotype; ISS sequence or structural similarity

Genes annotated directly (2):
- GDF5 (growth differentiation factor 5): IAGP from ClinVar; IAGP from OMIM; IAGP from ClinVar PMID:25741868; 1 more
- BMPR1B (bone morphogenetic protein receptor type 1B): IAGP from ClinVar

Disease: acromesomelic dysplasia, Hunter-Thompson type
An acromesomelic dysplasia that has material basis in mutation in AMDH gene which results in normal axial skeleton but fused bones in the located in hand or located in foot.
Identifier: DOID:0080051
Synonyms: acromesomelic dysplasia 2C; acromesomelic dysplasia 2C, Hunter-Thompson type; AMD2C; AMDH
Parent terms: is a autosomal recessive disease; is a acromesomelic dysplasia
